Organism: Macaca mulatta
Source: Gene Ontology annotations
Aspect: biological process
Evidence codes: IEA electronic annotation

Genes annotated directly: involved in, IEA (5):
TRPV4, UCP1, SORL1, SCT, APPL2

GO term: diet induced thermogenesis
The process that results in increased metabolic rate in tissues of an organism. It is triggered by the detection of dietary excess. This process is achieved via signaling in the sympathetic nervous system.
Identifier: GO:0002024
Parent terms: is a adaptive thermogenesis; part of response to dietary excess
